LHX5 (LIM homeobox 5)
Homo sapiens, GTRD 20.06

Method: at least one ChIP-seq meta-cluster of the factor in the promoter, -1000 to +100 bp from the transcription start site

Bound genes (1):
- RBPJL (recombination signal binding protein for immunoglobulin kappa J region like)
